Organism: Homo sapiens
Source: Harmonizome dataset dbGAP Gene-Trait Associations
Set type: trait
Association: gene-trait associations curated from genetic association studies
Measurement: genetic association by data aggregation from genome-wide association and other genetic association studies

Genes (93):
- C15orf32 (chromosome 15 putative open reading frame 32)
- MBNL2 (muscleblind like splicing regulator 2)
- PKNOX2 (PBX/knotted 1 homeobox 2)
- PLEKHG1 (pleckstrin homology and RhoGEF domain containing G1)
- PDZD7 (PDZ domain containing 7)
- FAF1 (Fas associated factor 1)
- OXTR (oxytocin receptor)
- HIVEP1 (HIVEP zinc finger 1)
- PPP2R2B (protein phosphatase 2 regulatory subunit Bbeta)
- OPA3 (outer mitochondrial membrane lipid metabolism regulator OPA3)
- KCND2 (potassium voltage-gated channel subfamily D member 2)
- PCNX1 (pecanex 1)
- ANKS1A (ankyrin repeat and sterile alpha motif domain containing 1A)
- BCKDHB (branched chain keto acid dehydrogenase E1 subunit beta)
- MUC7 (mucin 7, secreted)
- SIX3 (SIX homeobox 3)
- MB21D2 (Mab-21 domain containing 2)
- SGCG (sarcoglycan gamma)
- SHC3 (SHC adaptor protein 3)
- SELE (selectin E)
- HIP1 (huntingtin interacting protein 1)
- MICU3 (mitochondrial calcium uptake 3)
- DCC (DCC netrin 1 receptor)
- ESR1 (estrogen receptor 1)
- WDR7 (WD repeat domain 7)
- RAD52 (RAD52 DNA repair protein)
- SELL (selectin L)
- SYNGR1 (synaptogyrin 1)
- CD53 (CD53 molecule)
- SIMC1 (SUMO interacting motifs containing 1)
- TMEM132C (transmembrane protein 132C)
- FLNB (filamin B)
- ACTN3 (actinin alpha 3)
- LYPD6B (LY6/PLAUR domain containing 6B)
- PELP1 (proline, glutamate and leucine rich protein 1)
- KRT76 (keratin 76)
- FHIT (fragile histidine triad diadenosine triphosphatase)
- TLN2 (talin 2)
- LPCAT1 (lysophosphatidylcholine acyltransferase 1)
- SLC2A14 (solute carrier family 2 member 14)
- CSMD2 (CUB and Sushi multiple domains 2)
- MICAL2 (microtubule associated monooxygenase, calponin and LIM domain containing 2)
- LSP1 (lymphocyte specific protein 1)
- KRT1 (keratin 1)
- NPAS3 (neuronal PAS domain protein 3)
- ELOVL5 (ELOVL fatty acid elongase 5)
- ENTPD7 (ectonucleoside triphosphate diphosphohydrolase 7)
- KIAA1191 (KIAA1191)
- CNBD1 (cyclic nucleotide binding domain containing 1)
- GLRA3 (glycine receptor alpha 3)
- SLC37A3 (solute carrier family 37 member 3)
- MACROD2 (mono-ADP ribosylhydrolase 2)
- COLQ (collagen like tail subunit of asymmetric acetylcholinesterase)
- RBM5 (RNA binding motif protein 5)
- MMD (monocyte to macrophage differentiation associated)
- PRKCA (protein kinase C alpha)
- LCLAT1 (lysocardiolipin acyltransferase 1)
- OSBPL5 (oxysterol binding protein like 5)
- METTL4 (methyltransferase 4, N6-adenosine)
- HCN1 (hyperpolarization activated cyclic nucleotide gated potassium channel 1)
- PMF1 (polyamine modulated factor 1)
- NCAM2 (neural cell adhesion molecule 2)
- SLC6A6 (solute carrier family 6 member 6)
- CCBE1 (collagen and calcium binding EGF domains 1)
- KANSL2 (KAT8 regulatory NSL complex subunit 2)
- GABRR2 (gamma-aminobutyric acid type A receptor subunit rho2)
- CCNT1 (cyclin T1)
- RBM6 (RNA binding motif protein 6)
- HECW1 (HECT, C2 and WW domain containing E3 ubiquitin protein ligase 1)
- IGF1R (insulin like growth factor 1 receptor)
- PIK3C2B (phosphatidylinositol-4-phosphate 3-kinase catalytic subunit type 2 beta)
- OR11I1P (olfactory receptor family 11 subfamily I member 1 pseudogene)
- FARS2 (phenylalanyl-tRNA synthetase 2, mitochondrial)
- SLC14A2 (solute carrier family 14 member 2)
- ZNF532 (zinc finger protein 532)
- NAP1L4 (nucleosome assembly protein 1 like 4)
- EPHA7 (EPH receptor A7)
- PTPRS (protein tyrosine phosphatase receptor type S)
- KIF5C (kinesin family member 5C)
- BTBD16 (BTB domain containing 16)
- CARS1 (cysteinyl-tRNA synthetase 1)
- SEZ6L (seizure related 6 homolog like)
- CTNNA2 (catenin alpha 2)
- CUTC (cutC copper transporter)
- SLC39A10 (solute carrier family 39 member 10)
- SOX5 (SRY-box transcription factor 5)
- PRR5L (proline rich 5 like)
- PRKG1 (protein kinase cGMP-dependent 1)
- RRAS2 (RAS related 2)
- KCNMA1 (potassium calcium-activated channel subfamily M alpha 1)
- ZFAND3 (zinc finger AN1-type containing 3)
- EMB (embigin)
- NBEAL1 (neurobeachin like 1)

Gene set: Alcoholism
